Drug targets in DrugBank (Homo sapiens), target genes, then the drug

TNFRSF1B, TNFRSF1A: Tasonermin
TNFRSF4: Rocatinlimab
TNFRSF8: Brentuximab vedotin
TNFRSF8: Iratumumab
TNFRSF8: XmAb 2513
TNFRSF9: Urelumab
TNFSF11: AMGN-0007
TNFSF11: Denosumab
TNFSF13B: Belimumab
TNFSF15: RVT-3101
TNFSF15: Tulisokibart
TNK2: (R)-9b
TNK2, MAPK1, MAP2K1, RAF1, CHEK1, CLK1, CHEK2: Debromohymenialdisine
TNK2, JAK2, ROS1, NTRK2, ALK, NTRK3, NTRK1: Entrectinib
TNNC1: 5-[1-(3,4-Dimethoxy-Benzoyl)-1,2,3,4-Tetrahydro-Quinolin-6-Yl]-6-Methyl-3,6-Dihydro-[1,3,4]Thiadiazin-2-One
TNNC1, VDAC1, VDAC3, VDAC2: Aluminium monostearate
TNNC2: Octylphenoxy polyethoxyethanol
TNNC2: Reldesemtiv
TNNC2: Tirasemtiv
TNNI3, TNNC1, CALM1: N-(6-Aminohexyl)-5-Chloro-1-Naphthalenesulfonamide
TOP1: 10-hydroxycamptothecin
TOP1: 2,3-DIMETHOXY-12H-[1,3]DIOXOLO[5,6]INDENO[1,2-C]ISOQUINOLIN-6-IUM
TOP1: 4-(5,11-DIOXO-5H-INDENO[1,2-C]ISOQUINOLIN-6(11H)-YL)BUTANOATE
TOP1: 9-aminocamptothecin
TOP1: Belotecan
TOP1: Camptothecin
TOP1: Cositecan
TOP1: DRF-1042
TOP1: Diflomotecan
TOP1: Edotecarin
TOP1: Exatecan
TOP1: Gimatecan
TOP1, TYR, TGM2: Hexylresorcinol
TOP1: Indotecan
TOP1: Intoplicine
TOP1, RBP3: Lapachone
TOP1: Lipotecan
TOP1: Lurtotecan
TOP1, STAT3, LPCAT2, LPCAT1: Luteolin
TOP1: Namitecan
